Relations of Homo sapiens LGI3 in curated interaction databases, through Pathway Commons

LGI3 interacts with CLK1 (BioGRID) [PMID 34133714]; GCG (BioGRID) [PMID 30713523]; LUC7L (BioGRID) [PMID 34133714]; LUC7L2 (BioGRID) [PMID 34133714]; OTUD4 (BioGRID) [PMID 31138677]; PRPF38A (BioGRID) [PMID 34133714]; RSPH1 (IntAct) [PMID 35914814]; SMURF1 (BioGRID) [PMID 15761153]; SRSF4 (BioGRID) [PMID 34133714].